Organism: Homo sapiens
Source: Enrichr library Rare Diseases AutoRIF Gene Lists
Set type: genes associated with a disease
Resource: https://amp.pharm.mssm.edu/geneshot/

Genes (12):
- DLX6 (distal-less homeobox 6)
- DMD (dystrophin)
- EDNRA (endothelin receptor type A)
- EDN1 (endothelin 1)
- FURIN (furin, paired basic amino acid cleaving enzyme)
- DLX5 (distal-less homeobox 5)
- AAAS (aladin WD repeat nucleoporin)
- TCOF1 (treacle ribosome biogenesis factor 1)
- GNAI3 (G protein subunit alpha i3)
- PLCB4 (phospholipase C beta 4)
- HP (haptoglobin)
- F2 (coagulation factor II, thrombin)

Gene set: Auriculo-condylar syndrome
